Transcription factor: LHX8 (LIM homeobox 8)
Species: Homo sapiens
Database: ChEA3 tissue library, cervix
Content: genes co-expressed with the factor in samples of this tissue

Co-expressed genes (300):
ADAMTS20, C3orf36, MTCL1P1, TPSP2, FXYD4, ARID3C, SGCZ, CST2, AKAP4, MMP17, VIP, SEZ6L2, OR51B4, APOC3, CLU, MT4, BANF1P2, RPS4XP3, FOLR1, SLC38A5, NXPE2, TUBB4BP7, CACNG6, AC004057.1, AC092384.1,
MSLN, PRSS29P, C5orf46, MCRIP2P1, BMP6, C13orf42, CLPTM1LP1, MSLNL, BAIAP3, BNIP5, RP1-20N18.4, RP11-515E23.1, ESPNL, OR7E7P, RP11-393K19.1, PRKAR1B, PSCA, RP11-508N22.6, KCNE4, UROC1, COL4A6, EEF2, PDE2A, CLRN3, SCT,
FOXO4, PITX2, RP11-616M22.9, AC002310.11, KLK1, RP11-277P12.6, CXorf51B, C3, ASPDH, IRGC, NUS1P1, ZDHHC9, ZNF358, RAB40C, RPS2, IGFL1P1, LY6K, CT47A7, PRKCA, TPBG, COX7BP1, SYVN1, RPS2P5, ZBTB12, DAP,
AC018641.7, ZNF865, SIGLEC26P, PRSS21, SLC9A3, SH3KBP1, RP1-215K18.4, ZNF768, RP4-614C10.3, LINC01556, EVPLL, FAM90A25P, KCTD15, CCDC187, MMP23B, ATP6V1G3, PODXL, AC005154.8, DCAF8L1, GNMT, IQCE, CPNE2, FOXC1, RUSF1, MEF2D,
SLC9A2, RPS2P4, CTD-2218G20.1, TSC22D4, PGRMC2, TBX15, CST4, SLC5A10, SLC44A3-AS1, IFITM10, KCND1, GAGE2E, MAGEB17, ISX, GPR17, RP11-25I15.1, RPL23AP42, RP11-396M11.1, HSPD1P16, TBC1D3C, EIF1P4, RP5-1087E8.2, SERPINF2, KRTAP4-1, RPL4,
FXYD5, ZG16B, CD68, DEPTOR, PLD3, PIGT, SSTR1, RP11-666O2.4, CDH19, OR6C76, CREB3L3, AC005943.2, RP11-299H22.4, RP11-242D8.3, CTD-2545M3.6, LTBP4, SNX25P1, CREBBP, SCAMP2, PLP2, COL4A4, PANX2, MED12, CLIC5, OR6C71P,
RPS3, FOXF2, FNDC8, PNCK, RNF40, RP11-599J14.2, CTD-2318O12.1, PAGR1, DPRXP2, RP11-5A19.5, SIN3B, COL4A3, SIGLEC18P, LRRC61, RNF208, RPS28P7, GABRP, NPB, WIZ, POF1B, HSPE1P19, RP11-434D2.10, GARIN5A, TXNDC11, DPY19L2P5,
STC2, PLAT, IZUMO4, AF196972.4, AC006548.19, ZFPL1, NOL3, ALDOA, ABHD17C, RHOT1P1, CTC-756D1.1, SRCAP, ALG1L11P, OR10H1, CCDC154, OR9A1P, MACROD1, BRPF3, ARRDC2, RPL13P12, CCN5, TUSC1, RPS28, IGFBP6, MAGEA8,
FHL3, HHLA1, CDK5R2, ATXN2L, WIPI2, KRT7, ANKRD63, SLC1A1, GAREM1, CH507-42P11.2, MTCO1P31, B4GALT7, WFDC10B, RPL21P75, ONECUT2, RP11-330H6.5, AC073150.6, NTS, SETD1A, MED25, EMC10, RP11-565P22.6, RPS3AP53, TRIM74, SNX12,
RP11-466H18.1, AC068134.10, CMTM5, F8A1, MGMT, CRTC1, RP11-212D19.4, ADCY7, TRAPPC13P1, TCF3, TMEM164, MXD4, ANKRD54P1, CCDC86, ANKRD34A, FARSA, SCAMP3, PRKCSH, ELK1, AKAP1, UBQLN4, RP11-959F10.6, FURIN, P3H4, PTPRR,
LRP5, IL33R, SLC16A8, RPL28, RNF44, GLIS2, ZNRF2P1, RARA, PDHA2, OPTC, CARD6, RPL23AP61, MYO1G, EXOSC5, KCNK15, YIPF2, ABCC3, WWC3, ZYX, GDI1, AC012314.1, AC012314.2, AC012314.3, AC012314.4, AC012314.5,
AC012314.6, OSBP2, CCDC120, TSSK5P, GIT1, CHRM3, SSTR5, FAM106C, PYCR1, HBE1, TMEM59L, SLC19A1, RP11-245G13.1, ACE2, SLPI, HMHB1, TFAMP1, MN1, RP11-561C5.4, EMP3, ANKRD33B, PDIA3P2, KCNAB2, SH2B1, GLYR1
